Organism: Homo sapiens
Source: ChEA3 tissue library, heart
Content: genes co-expressed with the factor in samples of this tissue

Co-expressed genes (300):
AC133551.1, RPL23AP15, RPL7P60, MT1H, AC005041.11, MT1X, CR1L, PPP1R2P2, OR1H1P, TNFRSF14, NCAPGP2, SLURP1, TRAJ53, OR4A42P, SPRR1B, CMTM2, SPRR2E, CCM2L, SERPINB3, RPSAP65, CTC-490E21.12, KRT1, SLC39A12, SPRR2B, KRT18P4,
SERPINB4, RP11-23J18.1, RP11-613E4.5, SIX6, S100A7, FOXD3, GET1P1, DPPA2P3, NLRP3P1, GLYCAM1, OR7E104P, TTC4P1, OR1R1, DEFB4B, AC010646.3, OR7C1, CT83, IGLVIVOR22-2, FAM166AP3, CYP4A27P, ANKRD20A4P, TUBAP4, MT1F, DLGAP2, CSAG1,
AC171558.2, PAGE2B, CTB-79E8.3, SPRR2A, MUC5AC, NRN1L, RP11-481L19.2, SLC25A34, IL9R, RP11-241F15.1, CNBD1, XCL2, RP11-727A23.8, TFF1, RP11-294C11.9, RAET1L, API5P2, HNRNPA1P53, OR4A40P, KRT2, CTC-308K20.4, CTB-16J4.1, RP11-672F9.1, RP4-758J24.4, VN1R37P,
A2ML1, TP53TG3GP, REG4, TRAV8-3, SERPINB13, RPL23AP11, NBPF6, PSMB9, AGAP2, GUCY2EP, OR3A2, RP11-986G18.3, TPTE2P3, TGM3, RP11-535M15.2, RP11-597A11.4, AP003419.11, IGLL3P, RPL32P9, RP11-351O2.2, IFITM1, RP11-746M1.8, CLCA3P, SPMIP10, ADIRF,
TRGV5P, AKR1C5P, HLA-DRB6, PPP1R2P6, OR7E66P, PPP1R2P4, CTXN2, IDO1, NUTF2P6, LHX5, TRIM31, OR1P1, ZIC1, SPRR3, BICDL2, CHST4, RP11-32B5.2, DAZ1, RP11-69A21.2, RP5-905H7.10, PSPC1P1, RP11-475I24.7, TMEM265, AC004840.8, TRBV6-5,
YPEL3, RBBP4P4, OR5AK2, TRBV6-6, GPR55, RP11-550I24.3, NUTM2E, OR10D1P, CRNN, RP11-119F19.4, SYT14P1, RP11-454P7.3, OVOL1, MMP25, OR4C9P, RP11-267J23.4, TRGV4, BTG1P1, RP11-65N13.6, RP11-586K12.13, FAM86B2, UGT2B25P, RP11-404O13.4, LGALS9C, OAS1,
PPP1R2B, NBPF7P, ENHO, OR56B4, FDPSP4, RP11-128B16.5, MTLN, NUDT7, SERPINA15P, HSD11B2, TRPC5OS, OR56A7P, KLRC4-KLRK1, UBE2U, NIPA2P1, RP11-755J8.1, PFN1P10, VENTX, RP11-576N17.2, CYP4F32P, AC005822.1, RPL7P42, RNF2P1, LILRA3, OR6C68,
TRGV5, RFPL3S, SULT1A4, RP11-368M16.9, AC073135.8, CICP6, COX4I2, HNRNPA1P57, IQSEC3, SLC5A10, TGFBR3L, ADAD2, AGT, PRSS21, ST13P3, RP11-1305N21.3, FAAHP1, RP11-402G3.3, AL008723.1, MANEAL, LDHAL6FP, CSNK1A1L, ANKRD36BP1, TMEM256, RP11-193F5.4,
AC092573.2, RP4-533D7.3, MAFIP, LGALS9, RP11-363H12.1, MT1E, SIGLEC17P, RP11-605P22.1, GLUD1P6, TP53TG3F, BP-21264C1.1, IFNG, RP11-157L3.6, GOLGA2P2Y, UGT2B17, OR51C1, REG3G, GTF2IP14, RP11-244K5.6, XXBAC-B33L19.15, CD48, COX4I1P2, HLA-J, KRT18P12, RPL23AP51,
RP11-513O17.1, CALCB, OR10AB1P, AC114737.3, PINK1, KRT78, RP11-160C18.2, RP5-1059H15.1, GBGT1, ANKRD20A9P, OLFM4, TRBV27, HSD3B1, ZNF80, BCRP1, RP11-474N8.9, AC131097.4, GRIFIN, HLA-W, DNAJB8, TSGA10IP, RPL23AP49, FTH1P16, RP1-302G2.5, RPL23AP43,
XKR7, C1QTNF9B, TJP3, RP11-576N17.3, CYP4A26P, ANKRD18CP, RPS12P23, FADS2B, RP11-360D2.1, DCDC2C, GUSBP8, RP11-401E9.3, ANKRD18DP, RP11-64C12.3, CBR3, RPL13AP6, ANXA2R, GZMH, OVOS2P, PAIP2, RP11-472I20.5, KRT23, RP11-215P8.1, RGS5, MRPS6P2,
CKS1BP7, HNRNPA1P7, CTD-2537I9.19, ANKRD20A17P, NPM1P23, RP11-403I13.9, RP11-343C2.7, SIGLEC16, HMGN2P24, UGT2B26P, AC138028.1, TMSB4XP6, RP11-346M5.1, RBMY2CP, RBMY2DP, RP11-643G16.4, YWHAEP7, SLC6A21P, AKR1C8, AC007228.8, VENTXP7, SERPINB12, FAM25BP, DEFB109A, TEX12

Transcription factor: FEZF1 (FEZ family zinc finger 1)
